Organism: Caenorhabditis elegans
Source: Gene Ontology annotations
Aspect: biological process
Further genes annotated only to more specific terms: 374
Evidence codes: IBA biological aspect of ancestor; IEA electronic annotation; IMP mutant phenotype

Genes annotated directly (2):
- anc-1 (Calponin-homology (CH) domain-containing protein;KASH domain-containing protein;Nuclear anchorage protein 1): involved in, IMP PMID:12169658; IMP PMID:6889924; IBA
- unc-26 (Synaptojanin): involved in, IMP PMID:10931870

Genes annotated directly: involved in, IEA (23):
- viln-1 (HP domain-containing protein)
- cas-2 (C-CAP/cofactor C-like domain-containing protein)
- ifd-1 (Intermediate filament protein ifd-1)
- ifd-2 (Intermediate filament protein ifd-2)
- ifb-1 (Intermediate filament protein ifb-1)
- lmn-1 (Lamin-1)
- fozi-1 (Formin-homology and zinc finger domains protein 1)
- ifa-4 (Intermediate filament protein ifa-4)
- ifa-3 (Intermediate filament protein ifa-3)
- src-1 (Tyrosine protein-kinase src-1)
- ifa-1 (Intermediate filament protein A;Intermediate filament protein ifa-1)
- ifp-1 (Intermediate filament protein ifp-1)
- unc-115 (Actin-binding lim zn-finger protein limatin involved in axon guidance)
- Y19D2B.1 (Tubulin_C domain-containing protein)
- ifb-2 (Intermediate filament protein ifb-2)
- deb-1 (Vinculin)
- act-5 (Actin)
- ifc-1 (Intermediate filament protein ifc-1)
- frl-1 (GBD/FH3 domain-containing protein)
- arp-11 (Actin-related protein 10)
- mua-6 (Intermediate filament protein ifa-2)
- cas-1 (Adenylyl cyclase-associated protein;C-CAP/cofactor C-like domain-containing protein)
- ifc-2 (IF rod domain-containing protein;Intermediate Filament, C;Intermediate filament protein ifc-2)

Genes annotated directly: involved in, IBA (7):
- C36E8.4 (SH3 domain-containing protein)
- sorb-1 (SH3 domain-containing protein;Sorbin and SH3 domain-containing protein 1 homolog)
- tag-77 (FYVE, RhoGEF and PH domain-containing protein tag-77)
- exc-5 (DH domain-containing protein)
- cra-1 (N-terminal acetyltransferase B complex subunit NAA25 homolog)
- farl-11 (DUF3402 domain-containing protein;Far11/STRP C-terminal domain-containing protein)
- sdpn-1 (SH3 domain-containing protein)

GO term: cytoskeleton organization
A process that is carried out at the cellular level which results in the assembly, arrangement of constituent parts, or disassembly of cytoskeletal structures.
Identifier: GO:0007010
Synonyms: cytoskeleton organisation
Parent terms: is a organelle organization
Child terms with annotated genes: microtubule cytoskeleton organization (210); actin cytoskeleton organization (182); cortical cytoskeleton organization (32); establishment or maintenance of cytoskeleton polarity (11); septin cytoskeleton organization (4); intermediate filament cytoskeleton organization (3); cytoskeletal rearrangement involved in phagocytosis, engulfment (1); presynaptic cytoskeleton organization (1)
